Organism: Arabidopsis thaliana
Source: Plant Cistrome DAP-seq (O'Malley et al. 2016) (part 2 of 2)
Assay: DAP-seq on native, methylated leaf genomic DNA
Peaks: 16626
Target rule: peak summit from 1,000 bp upstream to 200 bp downstream of the gene start

Genes with a peak near their start, continued:
AT4G17620, AT4G17660, AT4G17720, AT4G17760, AT4G17810, AT4G17900, AT4G17960, AT4G17990, AT4G18150, AT4G18180, AT4G18282, AT4G18340, AT4G18400, AT4G18422, AT4G18500, AT4G18520, AT4G18570, AT4G18590, AT4G18596, AT4G18630, AT4G18720, AT4G18815, AT4G18820, AT4G18823, AT4G18840,
AT4G18850, AT4G18900, AT4G18950, AT4G18975, AT4G19060, AT4G19160, AT4G19180, AT4G19200, AT4G19360, AT4G19380, AT4G19400, AT4G19410, AT4G19440, AT4G19450, AT4G19460, AT4G19530, AT4G19590, AT4G19670, AT4G19740, AT4G19760, AT4G19830, AT4G19925, AT4G19930, AT4G19940, AT4G19950,
AT4G20040, AT4G20095, AT4G20320, AT4G20760, AT4G20790, AT4G20800, AT4G20930, AT4G20970, AT4G21215, AT4G21240, AT4G21310, AT4G21366, AT4G21450, AT4G21920, AT4G21970, AT4G22060, AT4G22110, AT4G22160, AT4G22170, AT4G22212, AT4G22217, AT4G22280, AT4G22350, AT4G22360, AT4G22440,
AT4G22513, AT4G22758, AT4G22770, AT4G23000, AT4G23040, AT4G23050, AT4G23110, AT4G23120, AT4G23350, AT4G23370, AT4G23380, AT4G23390, AT4G23440, AT4G23520, AT4G23530, AT4G23620, AT4G23670, AT4G23720, AT4G23770, AT4G23870, AT4G23895, AT4G24015, AT4G24026, AT4G24050, AT4G24060,
AT4G24175, AT4G24204, AT4G24231, AT4G24420, AT4G24565, AT4G24610, AT4G24710, AT4G24805, AT4G24970, AT4G24973, AT4G25030, AT4G25170, AT4G25225, AT4G25580, AT4G25790, AT4G25835, AT4G25870, AT4G25885, AT4G25980, AT4G26020, AT4G26030, AT4G26040, AT4G26060, AT4G26120, AT4G26130,
AT4G26280, AT4G26410, AT4G26483, AT4G26490, AT4G26580, AT4G26582, AT4G26660, AT4G26675, AT4G26701, AT4G26710, AT4G26910, AT4G26940, AT4G26950, AT4G27240, AT4G27350, AT4G27360, AT4G27415, AT4G27435, AT4G27450, AT4G27560, AT4G27585, AT4G27590, AT4G27595, AT4G27740, AT4G27870,
AT4G27875, AT4G27880, AT4G27885, AT4G27890, AT4G27980, AT4G28100, AT4G28150, AT4G28290, AT4G28300, AT4G28330, AT4G28650, AT4G28770, AT4G28775, AT4G28780, AT4G28800, AT4G28811, AT4G28815, AT4G28840, AT4G28930, AT4G28940, AT4G29033, AT4G29035, AT4G29050, AT4G29100, AT4G29110,
AT4G29590, AT4G29600, AT4G29654, AT4G29680, AT4G29790, AT4G29920, AT4G30020, AT4G30040, AT4G30250, AT4G30260, AT4G30330, AT4G30350, AT4G30500, AT4G30620, AT4G30630, AT4G30770, AT4G30790, AT4G30825, AT4G30940, AT4G31000, AT4G31010, AT4G31030, AT4G31100, AT4G31110, AT4G31240,
AT4G31248, AT4G31270, AT4G31280, AT4G31290, AT4G31360, AT4G31450, AT4G31460, AT4G31630, AT4G31640, AT4G31660, AT4G31740, AT4G31830, AT4G32000, AT4G32020, AT4G32030, AT4G32140, AT4G32330, AT4G32360, AT4G32475, AT4G32600, AT4G32620, AT4G32670, AT4G32700, AT4G32780, AT4G32785,
AT4G32820, AT4G32860, AT4G32990, AT4G33110, AT4G33130, AT4G33140, AT4G33160, AT4G33170, AT4G33280, AT4G33290, AT4G33440, AT4G33590, AT4G33700, AT4G33740, AT4G33770, AT4G33830, AT4G33870, AT4G33900, AT4G33960, AT4G33985, AT4G34180, AT4G34220, AT4G34320, AT4G34480, AT4G34540,
AT4G34555, AT4G34560, AT4G34588, AT4G34630, AT4G34750, AT4G34881, AT4G34950, AT4G35070, AT4G35360, AT4G35370, AT4G35540, AT4G35720, AT4G35733, AT4G35850, AT4G35985, AT4G35987, AT4G36032, AT4G36140, AT4G36270, AT4G36430, AT4G36470, AT4G36520, AT4G36550, AT4G36560, AT4G36590,
AT4G36600, AT4G36750, AT4G36840, AT4G36970, AT4G36988, AT4G37022, AT4G37080, AT4G37100, AT4G37110, AT4G37180, AT4G37210, AT4G37240, AT4G37250, AT4G37280, AT4G37290, AT4G37295, AT4G37380, AT4G37510, AT4G37520, AT4G37530, AT4G37550, AT4G37660, AT4G37690, AT4G37860, AT4G37880,
AT4G37900, AT4G37950, AT4G38050, AT4G38380, AT4G38480, AT4G38520, AT4G38660, AT4G38670, AT4G38730, AT4G38780, AT4G38781, AT4G38790, AT4G38825, AT4G38950, AT4G39060, AT4G39170, AT4G39190, AT4G39230, AT4G39235, AT4G39240, AT4G39345, AT4G39360, AT4G39380, AT4G39600, AT4G39630,
AT4G39700, AT4G39750, AT4G39753, AT4G39840, AT4G39860, AT4G39900, AT4G40080, AT5G01020, AT5G01030, AT5G01050, AT5G01140, AT5G01170, AT5G01200, AT5G01365, AT5G01380, AT5G01430, AT5G01440, AT5G01445, AT5G01660, AT5G01700, AT5G01720, AT5G01732, AT5G01750, AT5G01860, AT5G01870,
AT5G01880, AT5G01881, AT5G01890, AT5G01910, AT5G01990, AT5G02330, AT5G02430, AT5G02480, AT5G02550, AT5G02570, AT5G02580, AT5G02760, AT5G02910, AT5G02920, AT5G02940, AT5G02950, AT5G03020, AT5G03110, AT5G03130, AT5G03180, AT5G03250, AT5G03310, AT5G03330, AT5G03345, AT5G03380,
AT5G03390, AT5G03440, AT5G03445, AT5G03460, AT5G03580, AT5G03590, AT5G03640, AT5G03750, AT5G03795, AT5G03870, AT5G03905, AT5G03980, AT5G03990, AT5G04080, AT5G04120, AT5G04310, AT5G04350, AT5G04460, AT5G04550, AT5G04680, AT5G04710, AT5G04730, AT5G04750, AT5G04780, AT5G04860,
AT5G04885, AT5G04980, AT5G05010, AT5G05140, AT5G05190, AT5G05240, AT5G05300, AT5G05310, AT5G05365, AT5G05420, AT5G05530, AT5G05790, AT5G05795, AT5G05830, AT5G05840, AT5G06020, AT5G06043, AT5G06120, AT5G06125, AT5G06130, AT5G06330, AT5G06370, AT5G06380, AT5G06470, AT5G06480,
AT5G06570, AT5G06610, AT5G06670, AT5G06685, AT5G06810, AT5G06940, AT5G07040, AT5G07152, AT5G07260, AT5G07310, AT5G07322, AT5G07330, AT5G07360, AT5G07400, AT5G07410, AT5G07580, AT5G07675, AT5G07790, AT5G07800, AT5G07810, AT5G07940, AT5G07980, AT5G08139, AT5G08350, AT5G08360,
AT5G08400, AT5G08520, AT5G09310, AT5G09340, AT5G09345, AT5G09445, AT5G09460, AT5G09461, AT5G09462, AT5G09463, AT5G09800, AT5G10020, AT5G10040, AT5G10235, AT5G10278, AT5G10290, AT5G10350, AT5G10460, AT5G10560, AT5G10570, AT5G10580, AT5G10625, AT5G10650, AT5G10750, AT5G10820,
AT5G10830, AT5G10890, AT5G10950, AT5G10970, AT5G10980, AT5G11020, AT5G11130, AT5G11140, AT5G11360, AT5G11410, AT5G11460, AT5G11470, AT5G11475, AT5G11660, AT5G11770, AT5G11780, AT5G11870, AT5G11960, AT5G11990, AT5G12043, AT5G12236, AT5G12310, AT5G12320, AT5G12360, AT5G12460,
AT5G12470, AT5G12890, AT5G12900, AT5G12910, AT5G12970, AT5G13090, AT5G13181, AT5G13310, AT5G13370, AT5G13760, AT5G13770, AT5G13880, AT5G14210, AT5G14370, AT5G14390, AT5G14480, AT5G14495, AT5G14500, AT5G14770, AT5G14920, AT5G14940, AT5G14970, AT5G15110, AT5G15260, AT5G15265,
AT5G15360, AT5G15560, AT5G15640, AT5G15660, AT5G15725, AT5G15790, AT5G15815, AT5G15820, AT5G15845, AT5G15940, AT5G15948, AT5G15950, AT5G16030, AT5G16090, AT5G16120, AT5G16285, AT5G16286, AT5G16450, AT5G16460, AT5G16470, AT5G16567, AT5G16590, AT5G16610, AT5G16680, AT5G16700,
AT5G16720, AT5G16870, AT5G16880, AT5G17070, AT5G17073, AT5G17080, AT5G17190, AT5G17270, AT5G17470, AT5G17570, AT5G17630, AT5G17670, AT5G17720, AT5G17730, AT5G17795, AT5G17840, AT5G17847, AT5G17850, AT5G17960, AT5G17980, AT5G18160, AT5G18260, AT5G18310, AT5G18400, AT5G18403,
AT5G18404, AT5G18420, AT5G18460, AT5G18490, AT5G18500, AT5G18720, AT5G18950, AT5G18980, AT5G19060, AT5G19120, AT5G19130, AT5G19172, AT5G19175, AT5G19257, AT5G19473, AT5G19700, AT5G19710, AT5G19720, AT5G19870, AT5G19875, AT5G19900, AT5G19950, AT5G19960, AT5G20045, AT5G20100,
AT5G20220, AT5G20440, AT5G20600, AT5G20610, AT5G20810, AT5G20820, AT5G20840, AT5G20885, AT5G20940, AT5G20950, AT5G21030, AT5G21090, AT5G21222, AT5G21910, AT5G21970, AT5G22090, AT5G22210, AT5G22310, AT5G22430, AT5G22530, AT5G22600, AT5G22730, AT5G22780, AT5G22791, AT5G22820,
AT5G22850, AT5G22920, AT5G22930, AT5G22990, AT5G23027, AT5G23100, AT5G23170, AT5G23240, AT5G23350, AT5G23360, AT5G23370, AT5G23380, AT5G23390, AT5G23400, AT5G23405, AT5G23460, AT5G23480, AT5G23680, AT5G23690, AT5G23760, AT5G23830, AT5G24130, AT5G24190, AT5G24220, AT5G24240,
AT5G24250, AT5G24390, AT5G24430, AT5G24460, AT5G24570, AT5G24600, AT5G24710, AT5G24760, AT5G24830, AT5G24870, AT5G24940, AT5G25050, AT5G25240, AT5G25280, AT5G25360, AT5G25410, AT5G25590, AT5G25840, AT5G25960, AT5G25970, AT5G26080, AT5G26090, AT5G26160, AT5G26250, AT5G26280,
AT5G26300, AT5G26330, AT5G26617, AT5G26620, AT5G26630, AT5G26710, AT5G26730, AT5G26740, AT5G26770, AT5G26800, AT5G26848, AT5G27220, AT5G27530, AT5G27690, AT5G27750, AT5G28040, AT5G28237, AT5G28262, AT5G28400, AT5G28642, AT5G28690, AT5G28920, AT5G29613, AT5G30490, AT5G30495,
AT5G33330, AT5G33370, AT5G34882, AT5G34930, AT5G35100, AT5G35110, AT5G35120, AT5G35160, AT5G35170, AT5G35180, AT5G35430, AT5G35470, AT5G35475, AT5G35525, AT5G35526, AT5G35580, AT5G35610, AT5G35735, AT5G35950, AT5G35970, AT5G36001, AT5G36190, AT5G36200, AT5G36260, AT5G36300,
AT5G36930, AT5G37250, AT5G37310, AT5G37380, AT5G37474, AT5G37478, AT5G37520, AT5G37530, AT5G37710, AT5G37750, AT5G37790, AT5G37840, AT5G37860, AT5G37900, AT5G37940, AT5G37960, AT5G38010, AT5G38070, AT5G38080, AT5G38170, AT5G38200, AT5G38210, AT5G38212, AT5G38270, AT5G38310,
AT5G38510, AT5G38520, AT5G38570, AT5G38650, AT5G38690, AT5G38760, AT5G38780, AT5G38820, AT5G38960, AT5G39090, AT5G39250, AT5G39380, AT5G39471, AT5G39480, AT5G39490, AT5G39580, AT5G39581, AT5G39770, AT5G39785, AT5G39850, AT5G40150, AT5G40155, AT5G40250, AT5G40270, AT5G40470,
AT5G40540, AT5G40640, AT5G40700, AT5G40710, AT5G40720, AT5G40855, AT5G40860, AT5G40960, AT5G40970, AT5G40980, AT5G41050, AT5G41060, AT5G41100, AT5G41110, AT5G41140, AT5G41180, AT5G41250, AT5G41310, AT5G41350, AT5G41380, AT5G41440, AT5G41450, AT5G41470, AT5G41580, AT5G41605,
AT5G41612, AT5G41620, AT5G41685, AT5G41720, AT5G41730, AT5G41740, AT5G41750, AT5G41760, AT5G41761, AT5G41765, AT5G41770, AT5G41800, AT5G41970, AT5G42053, AT5G42146, AT5G42170, AT5G42200, AT5G42232, AT5G42235, AT5G42250, AT5G42280, AT5G42310, AT5G42350, AT5G42360, AT5G42370,
AT5G42405, AT5G42570, AT5G42640, AT5G42660, AT5G42720, AT5G42860, AT5G42930, AT5G42950, AT5G43000, AT5G43180, AT5G43200, AT5G43210, AT5G43230, AT5G43535, AT5G43540, AT5G43680, AT5G43755, AT5G43790, AT5G43910, AT5G43960, AT5G44040, AT5G44050, AT5G44080, AT5G44150, AT5G44286,
AT5G44306, AT5G44350, AT5G44550, AT5G44565, AT5G44568, AT5G44569, AT5G44578, AT5G44582, AT5G44720, AT5G44770, AT5G44910, AT5G44940, AT5G45000, AT5G45120, AT5G45190, AT5G45200, AT5G45280, AT5G45310, AT5G45320, AT5G45540, AT5G45690, AT5G45700, AT5G45740, AT5G45745, AT5G45973,
AT5G46080, AT5G46115, AT5G46150, AT5G46170, AT5G46200, AT5G46220, AT5G46300, AT5G46500, AT5G46550, AT5G46560, AT5G46595, AT5G46650, AT5G46710, AT5G46780, AT5G46810, AT5G46840, AT5G46850, AT5G46874, AT5G46910, AT5G46960, AT5G47000, AT5G47060, AT5G47150, AT5G47160, AT5G47170,
AT5G47180, AT5G47190, AT5G47210, AT5G47430, AT5G47435, AT5G47510, AT5G47540, AT5G47610, AT5G47635, AT5G47660, AT5G47730, AT5G47740, AT5G47900, AT5G47980, AT5G48020, AT5G48060, AT5G48175, AT5G48200, AT5G48290, AT5G48385, AT5G48460, AT5G48465, AT5G48470, AT5G48490, AT5G48500,
AT5G48515, AT5G48605, AT5G48630, AT5G48640, AT5G48650, AT5G48657, AT5G48660, AT5G48750, AT5G48800, AT5G48970, AT5G48980, AT5G49015, AT5G49170, AT5G49215, AT5G49250, AT5G49260, AT5G49280, AT5G49320, AT5G49350, AT5G49370, AT5G49380, AT5G49410, AT5G49470, AT5G49530, AT5G49610,
AT5G49680, AT5G49690, AT5G49700, AT5G49800, AT5G49850, AT5G49900, AT5G49950, AT5G49960, AT5G50010, AT5G50011, AT5G50012, AT5G50040, AT5G50070, AT5G50090, AT5G50115, AT5G50120, AT5G50150, AT5G50290, AT5G50370, AT5G50410, AT5G50780, AT5G50801, AT5G50860, AT5G50900, AT5G50915,
AT5G51110, AT5G51190, AT5G51260, AT5G51360, AT5G51410, AT5G51440, AT5G51470, AT5G51490, AT5G51570, AT5G51590, AT5G51610, AT5G51650, AT5G51795, AT5G51800, AT5G51840, AT5G51880, AT5G51920, AT5G52010, AT5G52070, AT5G52280, AT5G52430, AT5G52480, AT5G52490, AT5G52740, AT5G52750,
AT5G52840, AT5G52882, AT5G53020, AT5G53140, AT5G53144, AT5G53270, AT5G53410, AT5G53420, AT5G53451, AT5G53486, AT5G53500, AT5G53570, AT5G53680, AT5G53730, AT5G53740, AT5G53750, AT5G53780, AT5G53790, AT5G53800, AT5G53880, AT5G53930, AT5G54067, AT5G54145, AT5G54210, AT5G54240,
AT5G54580, AT5G54660, AT5G54720, AT5G54930, AT5G54950, AT5G54980, AT5G55140, AT5G55270, AT5G55430, AT5G55507, AT5G55530, AT5G55560, AT5G55830, AT5G55856, AT5G55860, AT5G55950, AT5G56040, AT5G56050, AT5G56060, AT5G56075, AT5G56120, AT5G56220, AT5G56260, AT5G56365, AT5G56430,
AT5G56440, AT5G56460, AT5G56480, AT5G56530, AT5G56570, AT5G56590, AT5G56690, AT5G56745, AT5G56790, AT5G56880, AT5G56890, AT5G56920, AT5G56960, AT5G56990, AT5G57010, AT5G57035, AT5G57040, AT5G57060, AT5G57080, AT5G57130, AT5G57150, AT5G57181, AT5G57210, AT5G57330, AT5G57480,
AT5G57500, AT5G57567, AT5G57580, AT5G57640, AT5G57710, AT5G57730, AT5G57790, AT5G57840, AT5G57860, AT5G57887, AT5G57910, AT5G58000, AT5G58030, AT5G58120, AT5G58200, AT5G58340, AT5G58375, AT5G58410, AT5G58610, AT5G58640, AT5G58787, AT5G58900, AT5G58950, AT5G59000, AT5G59050,
AT5G59105, AT5G59110, AT5G59360, AT5G59390, AT5G59450, AT5G59460, AT5G59540, AT5G59732, AT5G59770, AT5G59790, AT5G60142, AT5G60150, AT5G60370, AT5G60400, AT5G60548, AT5G60553, AT5G60630, AT5G60720, AT5G60730, AT5G60820, AT5G61120, AT5G61140, AT5G61190, AT5G61330, AT5G61412,
AT5G61470, AT5G61520, AT5G61530, AT5G61570, AT5G61590, AT5G61680, AT5G62080, AT5G62150, AT5G62260, AT5G62550, AT5G62576, AT5G62620, AT5G62660, AT5G62800, AT5G62820, AT5G62860, AT5G62890, AT5G62900, AT5G62910, AT5G62960, AT5G63063, AT5G63135, AT5G63180, AT5G63220, AT5G63230,
AT5G63260, AT5G63410, AT5G63710, AT5G63905, AT5G64030, AT5G64190, AT5G64220, AT5G64341, AT5G64342, AT5G64343, AT5G64401, AT5G64600, AT5G64710, AT5G64816, AT5G65170, AT5G65300, AT5G65440, AT5G65575, AT5G65590, AT5G65600, AT5G65650, AT5G65660, AT5G65687, AT5G65920, AT5G65980,
AT5G66370, AT5G66440, AT5G66550, AT5G66560, AT5G66580, AT5G66600, AT5G66658, AT5G66710, AT5G66815, AT5G66817, AT5G66820, AT5G66930, AT5G66950, AT5G67000, AT5G67040, AT5G67090, AT5G67120, AT5G67170, AT5G67200, AT5G67350, AT5G67430, AT5G67460, AT5G67490, AT5G67550, ATARD2,
ATAUX2-11, ATB BETA, ATB' DELTA, ATB' GAMMA, ATBETAFRUCT4, ATBFRUCT1, ATBRXL2, AtCDC48C, ATCHX1, ATCHX8, ATCOAE, ATCRT1, ATCSA-1, ATCSLC08, ATCTH, ATE1, ATFP8, ATG18D, ATG18G, ATG8E, ATGP4, ATHB-15, AtHB23, ATHM3, AtIPCS2,
ATK2, ATL3, ATL4, ATL4H, ATL5, ATL9, ATLP-1, ATM, ATM1, ATMAK3, ATMND1, ATMPK13, AtMT4b, ATMYC1, ATN, AtNug2, ATPK7, ATPMEPCRD, ATRPAC42, ATRX, ATRZ-1A, AtRZ-1b, AtS40-3, ATSERAT3;1, ATTPS6,
AtVEX1, ATX1, ATZW10, AUG2, AUG3, AUG4, AUG7, AUR1, AVA-P2, AVP1, AZG2, B120, B160, BAK1, BAM2, BAM3, BAM4, BAN, BARS1, BAS1, BAT5, BBX13, BBX14, BBX15, BBX16,
BBX19, BBX26, BBX28, BBX30, BBX8, BCA3, BCAT7, BCE2, BEE2, BEH3, BEL10, BETA-OHASE 1, BETA-VPE, BGAL1, BGAL3, BGAL4, BGAL9, BGLU16, BGLU2, BGLU4, BGLU40, BGLU41, BGLU47, BGLU6, BGLU7,
BG_PPAP, bHLH104, bHLH121, BIK1, BIN2, BKI1, BLH11, BLH7, BLI, BLT, BME3, BMY3, BNQ2, BOB1, BON2, BON3, BOP2, BOR1, BOU, BPA1, BPC3, BPM1, BPM2, BRC1, BRCA2B,
BRCC36A, BRG2, BRG3, BRI1, BRL1, BRL2, BRL3, BRX-LIKE3, BSK11, BSK5, BSK6, BSK7, BSK8, BSL2, BTI2, BTS, BUBR1, BXL1, bZIP, bZIP16, bZIP19, bZIP2, BZIP25, BZIP27, bZIP3,
bZIP4, bZIP44, bZIP5, bZIP52, BZIP53, bZIP6, bZIP70, BZIP9, BZO1, BZO2H3, BZS1, C/VIF1, C/VIF2, CA2, CAB2, CAD1, CALS1, CAM4, CAMBP25, CAND1, Cand1, CARA, CASP, CASP3, CASP5,
CAT2, CB5-B, CB5-C, CB5-E, CBF4, CBL10, CBSX5, CBSX6, CCB1, CcdA, CCH, CCP2, CCR1, CDC20.4, cdc2cAt, CDC48, CDF1, CDF2, CDI, CDKD1;1, CDPK6, CDPK9, CDS4, CDT1, CEF,
CEN2, CENP-C, CERK1, CESA9, CF9, CH1, CHI, CHIL, CHR23, CHR38, CHX10, CHX12, CHX18, CHX21, CHX24, CHX3, CHX9, CIB1, CIB5, CID10, CID11, CID12, CID4, CID8, CIL,
CIPK15, CIPK17, CIPK2, CIPK21, CIPK23, CIPK4, CIPK8, CK1, CKA3, CKB4, CKI1, ckl5, ckl7, CKS, CKX6, CKX7, CLA1, CLC-A, CLE14, CLE16, CLE17, CLE18, CLE19, CLE22, CLE41,
CLE42, CLE44, CLE45, CLE8, CLE9, CLL2, CLO4, CLPB2, CML11, CML38, CML42, CMPG2, CNGC1, CNGC13, CNGC14, CNGC15, CNGC3, CNGC8, CO, COB, COBL7, COI1, COL2, COL9, COP1,
COPT2, COPT3, COR27, CP1, CP12-1, CP5, cpHsc70-2, CPI1, CPK1, CPK13, CPK23, CPK25, CPK28, CPK33, CPK6, CPN60B, Cpn60beta2, CPR1, CPSF160, cPT6, cPT8, cPT9, CPUORF7, CR4, CRC,
CRCK2, CRD1, CRF1, CRF11, CRF12, CRF2, CRF4, CRF6, CRK1, CRK11, CRK14, CRK18, CRK19, CRK27, CRK3, CRK39, CRLK1, CRLK2, CRN, CRR3, CRR4, CRR6, CRS1, CRT1, CRY1,
CRY2, CRY3, CSD2, CSDP1, CSLA02, CSLA10, CSLC12, CSLD2, CSN5A, CSP3, CSTF77, CSY2, CSY5, CUC1, CUL1, CUL2, CUL4, CVP2, CW9, CWINV2, CXE12, CXE17, CXE5, CYCA1;1, CYCA1;2,
CYCA2;4, CYCA3;3, CYCA3;4, CYCB1;4, CYCB2;1, CYCB2;4, CYCB3;1, CYCD3;1, CYCD3;2, CYCD3;3, CYCP3;2, CYCP4;1, CYCT1;1, CYP51G1, CYP702A8, CYP705A12, CYP705A21, CYP705A25, CYP706A6, CYP708A2, CYP709B1, CYP710A4, CYP711A1, CYP714A2, CYP715A1,
CYP71A13, CYP71A23, CYP71A25, CYP71B12, CYP71B19, CYP71B36, CYP71B8, CYP722A1, CYP735A2, CYP76C3, CYP77B1, CYP78A8, CYP78A9, CYP79C2, CYP81D1, CYP81D2, CYP81D4, CYP81G1, CYP84A4, CYP86A4, CYP88A3, CYP96A3, CYP96A9, CYP98A9, CYTC-2,
CZF1, D27, D6PKL1, DA1, DABB1, DAC, DAG1, DAG2, DAR2, DAR3, DAR4, DBP1, DCL1, DCL3, DD11, DDI1, DEK1, DEL1, DEL2, DELTA-OAT, DELTA-VPE, DFC, DGK2, DGK6, DGL,
DGR1, DHDPS1, DIN11, DIR1, DJ1A, DL1C, DML1, DMP2, DMT2, DOF2, DOF2.4, DOT5, DPA4, DPB, DPMS3, DREB2A, DREB2B, DRIP1, DRNL, DSEL, DTA2, DTA4, DUF 10, DUF2, DUF8,
DUF9, DUR, DWA2, DWF1, DXR, E12A11, E13L3, E2F3, EB1a, EB1B, EBF1, EBF2, EBP, EBS, EBS3, EC1.3, EC1.4, ECA2, ECA4, ECHIA, ECIP1, ECT1, ECT2, ECT3, ECT4,
ECT5, ECT8, ECT9, EDA11, EDA12, EDA14, EDA16, EDA18, EDA2, EDA21, EDA32, EDA34, EDA40, EDL3, EDS5, EFE, EFR, EGY1, EHB1, EHD1, EIF2 BETA, EIF4A-2, EIF4A1, eIF6A, eIFiso4G2,
EIL3, EIN2, EIN3, EIN4, ELC-Like, ELF3, ELF4, ELIP2, ELO1, EMB1080, emb1129, emb1138, EMB1290, emb1379, emb1427, EMB1467, EMB1865, emb1997, emb2171, emb2204, EMB2217, EMB2279, EMB2296, EMB2719, emb2731,
emb2738, emb2746, EMB2759, EMB2769, EMB2794, EMB2799, EMB3006, EMB3011, EMB3105, EMB3113, EMB3123, EMB3144, ENGase85B, ENODL10, ENODL14, ENODL15, ENODL16, ENODL19, ENODL4, ENODL9, ENT4, ENT6, EP3, EPS1, ERD1,
ERD10, ERD15, ERD2, ERD3, ERD4, ERD6, ERD7, ERF104, ERF13, ERF4, ERF7, ERF73, ERF8, ERF9, ESE3, ESL1, ESP1, ET2, ETO1, EXL2, EXL7, EXLB1, EXO70D1, EXO70F1, EXO70G1,
EXO70H4, EXO70H5, EXPA14, EXPA15, EXPA4, EXPA6, EXPA9, EXPB3, EXT12, EXT3, EYE, F8H, FAB1, FAB1C, FAB1D, FAC1, FAD2, FAD3, FAF1, FAF3, FAF4, FAH2, FAP2, FAS1, FAS2,
FBH2, FBP, FBS1, FBS4, FBW2, FC1, FC2, FD, FD3, FDH, FDM1, FED A, Fh5, FH6, FH8, FHL, FIM1, FIO1, FIP1[V], FKF1, FLA10, FLA12, FLA13, FLC, FLD,
FLN2, FLS6, FMA, FMO, FMO GS-OX3, FMO GS-OX5, FOA1, FOLB3, FOLK, FOP1, FQR1, FRA3, FRA8, FRD3, FRK1, FRS12, FRS4, FRUCT5, FTA, FTIP1, FUR1, FUS3, FUT12, FUT2, FWA,
FZR2, G-TMT, G18E, G6PD1, GA2OX2, GA2OX4, GA3OX3, GAD4, GAE4, GAE5, GAE6, GAI, GALS1, GALS2, GALS3, GALT1, GASA1, GATA1, GATA12, GATA14, GATA19, GATA23, GATA27, GATA3, GATA5,
GATA6, GATL10, GATL2, GATL4, GATL5, GAUT1, GAUT12, GAUT14, GBF6, GCP2, GDCH, GDPD5, GDU1, GDU2, GDU4, GDU6, GEK1, GEX1, GGPS1, GGT1, GH3.4, GH9B18, GH9B8, GH9C3, GHR1,
GID1A, GID1B, GID1C, GL3, GLB1, GlcNAc1pUT1, GLIP3, GLIP4, GLIP7, GLK2, GLP5, GLR1.3, GLR2.2, GLR2.4, GLR2.5, GLR2.6, GLR2.9, GLR3.6, GLTP2, GLTP3, GLU1, GLU2, GLX1, GLX2-1, GLX2-5,
GLYI8, GLYR1, GMI1, GMII, GN, GNA1, GOA, GolS1, GolS4, GONST4, GOX2, GPK1, GPP1, GPT1, GPX2, GR-RBP3, GRF1, GRF2, GRF5, GRF6, GRF8, GRI, GRIK2, GRP16, GRP9,
GRX480, GS2, GSH1, GSL04, GSL05, GSL1, GSL11, GSL12, GSL8, GSTF10, GSTL1, GSTL3, GSTT2, GSTU13, GSTU15, GSTU16, GSTU19, GSTU22, GSTU25, GSTU3, GSTU4, GT2, GT72B1, GTA2, GTC2,
GTE4, GTL1, GulLO3, GulLO4, GulLO6, GUS2, GUS3, GUT1, GUT2, GYRB2, H2AXA, HA11, HA3, HA6, HA9, HAB1, HAC5, HAI2, HAM1, HAM4, HAT1, HAT14, HAT2, HAT3, HB-1,
HB-2, HB-7, HB-8, HB1, HB2, HB20, HB22, HB25, HB30, HB32, HB33, HB34, HB5, HBP1, HCA2, HCF106, HCF164, HCHIB, HCS1, HD2C, HDA05, HDG1, HDG10, HDG11, HDG12,
HDG2, HDG4, HDG8, HDG9, HEB1, HEMA3, HEMG2, HERK1, HHP1, HIPP20, HIPP27, HIR2, HIS4, HISN6B, HK1, HK2, HKT1, HL, HLS1, HMA5, HMG2, HMGB6, HMGS, HO2, HO4,
HON5, Hop1, Hop3, HRB1, HRS1, HS1, HSA32, HSF1, HSF4, HSFA2, HSL2, HSP1, HSP60, HSP70, Hsp70-15, Hsp70-2, HSP81-3, Hsp81.4, HSP91, HSPRO2, HTA11, HTA2, HTA6, HUA1, HVA22A,
HVA22B, HVA22D, HVA22F, HVA22H, HXK2, HXK3, HY2, HYR1, IAA12, IAA15, IAA16, IAA18, IAA2, IAA9, IAGLU, IAR4, IBR3, IBR5, ICK3, ICK6, ICU2, IDD1, IDD11, IDD14, IDD16,
IDD2, IDD4, IDD7, IDH-IV, IDH2, IDN2, IKU1, ILP1, IMB1, IMPA-5, IMPA-6, IMPA-7, IND, INT1, IP5PI, IP5PII, iPGAM1, IPS1, IPT1, IQD12, IQD13, IQD14, iqd15, iqd2, IQD23,
IQD25, IQD29, iqd32, iqd33, Iqd4, IQD5, IQD6, IREG1, IRT1, IRT2, IRT3, IRX15-L, ITN1, ITPK4, J2, J20, J8, JAL34, JAX1, JAZ11, JAZ5, JMJ18, KAC1, KAC2, KAN2,
KAN3, KCO2, KCO3, KCS10, KCS14, KCS19, KCS21, KCS5, KDTA, KEA1, KIN11, KINESIN-13A, KLCR2, KNAT3, KNAT4, KNAT5, KNAT7, KNU, KP1, KRP6, KT1, KT2, KT5, KTF1, KUF1,
KUP11, KUP6, KUP9, LAC8, LACS3, LACS9, LAG1, LAG13, LARP1a, LAS, LBA1, LBD10, LBD15, LBD4, LBD5, LBD9, LBO1, LCBK1, LCR, LCR11, LCR15, LCR16, LCR2, LCR21, LCR23,
LCR24, LCR27, LCR29, LCR30, LCR31, LCR34, LCR35, LCR36, LCR39, LCR40, LCR41, LCR42, LCR47, LCR48, LCR49, LCR54, LCR57, LCR59, LCR6, LCR63, LCR66, LCR68, LCR69, LCR7, LCR82,
LD, LDA, LDL3, LEC2, LECRKA4.2, LEP, LEW1, LFY, LGO, LGT8, LHCB2.1, LHW, LIL3:1, LINC1, LIP1, LKP2, LNG1, LOG2, LOG3, LOG4, LOG5, LOH2, LOJ, LOL1, LOL2,
LOX1, LOX3, LOX4, LP1, LPP2, LPP3, LPP4, LPPepsilon1, LPPepsilon2, LPR2, LpxB, LpxD2, LrgB, LST8-2, LTI78, LUG, LUH, LUL4, LUP1, MAC3A, MAD2, MAF4, MAKR2, MAKR3, MAKR5,
MAN1, MAP2B, MAP3KA, MAP65-5, MAP65-7, MAP70-2, MAPKKK5, MAPKKK6, MAPKKK9, MAPR2, MBD13, MBD5, MBD9, MBF1A, MBP2, MBR1, MBR2, MC2, MC6, MC8, MC9, MCA1, MCM10, MCM5, MDAR4,
MED19A, MEE11, MEE21, MEE40, MEE45, MEE47, MEE55, MEE62, MEE65, MEE9, MEF21, MEF29, MEF3, MEKK1, MEO, MES10, MES11, MES15, MES16, MES3, MES5, MES7, MFDX2, MGH3, MGT10,
MIF2, MIM, MIR156e, MIR157a, MIR157b, MIR158b, MIR159b, MIR160a, MIR160b, MIR160c, MIR162b, MIR166b, MIR166d, MIR166e, MIR166f, MIR167a, MIR167c, MIR168a, MIR169e, MIR169m, MIR172d, MIR172e, MIR319a, MIR393b, MIR395e,
MIR395f, MIR396a, MIR396b, MIR397a, MIR398a, MIR399a, MIR399c, MIR407, MIR417, MIR418, MIR776, MIR822, MIR824, MIR830, MIR831, MIR837, MIR839, MIR845a, MIR849, MIR857, MIR862, MIR866, MIR867, MKK3, MKK4,
MKK5, MKK6, MKK7, MKP1, MKS1, ML1, ML2, MLO10, MLO12, MLO2, MLP165, MLP168, MLP328, MLP423, MMD1, MMT, MNS1, MNS2, MOB1-like, MOD1, MOL1, MORF3, MORF9, MOS11, MP,
MPC, MPK1, MPK14, MPK16, MRLK, MSBP1, MSD1, mSFC1, MSI1, MSL10, MSL5, MSL6, MSL9, MSR1, MSRA5, MSS3, MST1, MT2A, MT2B, MTA, MTHFR2, MTK, mtLPD2, MTM1, MTM2,
MTO1, MTO2, MUB1, MUB4, MUM2, MUR1, MUR4, MYB0, MYB100, MYB101, MYB102, MYB104, MYB107, MYB111, MYB113, MYB115, MYB118, MYB119, MYB13, MYB14, MYB20, MYB22, MYB29, MYB3, MYB30,
MYB36, MYB37, MYB3R2, MYB49, MYB50, MYB55, MYB58, MYB59, MYB6, MYB61, MYB62, MYB68, MYB69, MYB73, MYB77, MYB80, MYB84, MYB85, MYB86, MYB87, MYB92, MYB99, MYC4, MYR1, NAC005,
NAC014, NAC028, NAC036, NAC044, NAC045, NAC047, NAC049, NAC050, NAC052, NAC057, NAC062, NAC064, NAC073, NAC074, NAC077, NAC080, NAC085, NAC088, NAC090, NAC096, NAC097, NAC099, NAC100, NAC101, NAC103,
NAC2, NAC3, NAC6, NAD-ME2, NADP-ME2, NADP-ME3, NADP-ME4, NAF1, NAGS2, NAI2, NANA, NAP, NAP1;1, NAP57, NAPRT1, NAT7, NAT8, NCBP, NCLPP7, NCRK, NdhN, NdhS, NDPK2, NEK2, NEK4,
Nek7, NET1A, NET1B, NET1C, NET1D, NET2D, NF-YA2, NF-YA3, NF-YA4, NF-YA5, NF-YA6, NF-YA9, NF-YB11, NF-YB2, NF-YB8, NF-YC11, NF-YC3, NF-YC6, NF-YC7, NF-YC8, NFU1, NFU3, NG1, NGA1, NHD2,
NHL25, NIK3, NIMIN-2, NIP2, NIP2;1, NIP4;2, NKS1, NLP7, NMD3, NodGS, NOI, NOL, NP1, NP2, NP3, NPC2, NPG1, NPGR2, NPH3, NPH4, NPQ4, NPQ6, NPX1, NRAMP1, NRAMP2,
NRAMP3, NRB4, NRP1, NRPB3, NRPB6A, NRPD1A, NRPD2A, NRPD7, NRS/ER, NRT1.8, NRT1.9, NRT2.3, NSF, NST1, NTF2B, NTL, NTL9, NTMC2T6.1, NTMC2T6.2, NTRA, NTT1, NUDT17, NUDT18, NUDT2, NUDT22,
NUDT5, NUDT8, NUDX15, NUDX25, NUDX27, NUP1, NYC1, OBP1, OBP2, OBP3, OCT1, OCT2, OCT5, OEP7, OFP1, OFP12, OFP16, OFP17, OFP2, OFP5, OFP7, OLEO3, OMT1, OPS, OPT3,
OPT5, ORC3, ORP4C, ORTHL, OTP43, OTP51, OTP86, OVA1, OVA5, OXP1, OXS2, OXS3, OZS1, P4H5, PAA1, PAB1, PAB2, PAC1, PAD3, PAH1, PAL3, PAO5, PAP1, PAP17, PAP18,
PAP19, PAP2, PAP20, PAP25, PAP29, PARP1, PARP2, PBB2, PBC2, PBE1, PBL1, PBP1, PBRP, pBRP2, PBS1, PDCB1, PDCB3, PDCB4, PDE135, PDE345, PDF2.1, PDIL1-5, PDLP1, PDLP7, PDV1,
PDX2, PECT1, PEI1, PELPK2, PEN1, PEPC1, PERK1, PERK15, PERK3, PERK8, PES1, PES2, PFA-DSP1, PFA-DSP3, PFI, PFK5, PFK7, PFN2, PG1, PG2, PGA4, PGDH, PGIP1, PGK1, PGL5,
PGP1, PGP10, PGR3, PGR7, PGSIP1, PGSIP3, PHB, PHB3, PHB7, PHO1, PHP, PHT1;5, PHT3;3, PHT4;2, PHT4;3, PHV, PHYB, PHYE, PHYLLO, PI, PID2, PIF3, PIF7, PIL2, PIN3,
PIN4, PIN6, PIP1;4, PIP1;5, PIP1B, PIP1C, PIP2A, PIP5K2, PIP5K3, PIP5K9, PIR121, PK1B, PKp3, PKT3, PLA2-ALPHA, PLC1, PLC8, PLIM2b, PLL1, PLL4, PLR1, PMAT1, PMD2, PME1, PME3,
PME31, PnsB2, PnsB4, POL, POLD4, POLGAMMA1, POLGAMMA2, POR C, PP2-A1, PP2-A10, PP2-A14, PP2-A2, PP2-A5, PP2-B14, PP2-B5, PP2-B7, PP2A, PP2C52, PPa2, PPAN, PPC1, PPC2, PPC3, pPLAIIIbeta, PPX2,
PRA1.F4, PRA1.G2, PRAF1, PRE5, PRF1, PRK4, PRK5, PRL1, PROPEP4, PROT2, PRR9, PRS, PRSL1, Prx37, PRXQ, PS1, PSAG, PSD, PSD2, PSD3, PSI-P, PSK1, PSK5, PSK6, PSRP6,
PSY1R, PTAC18, PTAC2, PTAC7, PTB3, PTF1, PTI1-4, PTL, PTR6, PUB13, PUB17, PUB22, PUB23, PUB29, PUB38, PUB4, PUB43, PUM1, PUM11, PUM13, PUM17, PUM5, PUM6, PUM7, PUM8,
PUP11, PUP5, PUT4, PUX1, PUX3, PUX4, PWD, PWP2, PXN, PXY, PYD1, PYE, PYK10, PYL11, PYL4, PYR1, QC, QRT3, QUL2, QWRF2, RAB1A, RAB7A, RABA1c, RABA1d, RABA1f,
RABA4C, RABG3B, RABG3d, RAC10, RAC2, RAC6, RAD23D, RAD9, RALFL13, RALFL3, RALFL33, RanBPM, RAP2.2, RAP2.4, RBL14, RBL15, RBL2, RBL4, RBOH F, RBOHA, RBP1, RBP47C, RCAR1, RCAR3, RCE1,
RCI2A, RCY1, RD21A, RD26, REM22, REP, REV1, RGF2, RGF5, RGF7, RGL2, RGLG1, RGLG2, RGS1, RGXT1, RHA1A, RHA2A, RHA3B, RHB1A, RHD1, RHD3, RHD6, RHF2A, RHM3, RHS17,
RHS19, RIBA3, RIC7, RIN2, RIN4, RING, RING1A, RIP1, RIP2, RIP4, RK3, RKD5, RKP, RLK4, RLP14, RLP16, RLP24, RLP29, RLP38, RLP46, RLP56, RLP7, RMA2, RNS3, ROC5,
ROC7, ROP9, ROPGEF10, ROPGEF11, ROPGEF13, ROPGEF2, ROPGEF5, ROPGEF8, ROPGEF9, ROS4, ROXY1, RPAC43, RPB5E, RPK1, RPK2, RPL, RPL12-B, RPL9, RPN10, RPS14, RPS17, RPS2, RPS28, RPS4, RPS6,
RPT2, RPT4A, RPT5A, RPT5B, RPT6A, RR12, RR13, RR16, RR2, RR22, RRP41, RRS1, RSH2, RSL4, RTFL18, RTFL19, RTFL2, RTFL3, RTFL5, RTFL7, RTFL8, RTNLB3, RTV1, RUL1, RUS3,
RUXF, SAC51, SAG13, SAG21, SAH7, SAHH2, SAM-2, SAM1, SAP130a, SARD1, SARK, SBE2.2, SBT4.12, SC3, SCAB1, SCL3, SCL30, SCO3, scpl10, scpl14, SCPL15, scpl20, scpl28, scpl3, SCPL32,
SCPL34, scpl35, scpl39, scpl41, SCPL45, scpl47, scpl50, SCPL7, SCR, SCRL14, SCRL20, SCRL21, SCY1, SD1-29, SD2-5, SDF2, SDG21, SDG29, SDG37, SDH4, SDH8, SDN2, SDR1, SDR5, SDS,
SE, SEC8, SECA2, SEP2, SEP3, SERAT2;1, SERK1, SERK2, SERK5, SETH6, SEU, SEX1, SFC, SFH3, SFP1, SFR6, SGR5, SGR9, SHA, SHB1, SHM7, SHN1, SHP1, SHP2, SHV3,
SHW1, SIAR1, SIG2, SIGA, SIGE, SIM, SINAT2, SIP2;1, SK 11, SK16, SK20, SK3, SK4, SK41, SK9, SKIP2, SKIP5, SKOR, SKS1, sks12, sks17, sks18, SKS6, SKU5, SLAH1,
SLD2, SLK1, SLY1, SMP2, SNAP29, SNAP33, SNC4, SNF4, SNF7.2, SNOR105, SNRK2.10, SNRK2.2, SOB3, SOB5, SOG1, SOL1, SON1, SOS3, SP1L2, SP1L4, SPC98, SPD1, SPDS1, SPH1, SPI,
SPK1, SPL, SPL10, SPL15, SPL5, SPP2, SPPL3, SPS1, SPX1, SPX3, SQE3, SQS1, SR1, SR34b, SRF6, SRF7, SRG1, SRO2, SRP3, SRS2, SRS3, SRS5, SS3, SSI2, SSL1,
SSL3, SSN2, SSP4b, STH, STK, STM, STN1, STN8, STP2, STP4, STP6, STRS2, STT3A, SUA, SUB1, SUC1, SUC5, SUF4, SULTR1;3, SULTR2;1, SULTR3;4, SULTR4;1, SUP, SUR1, SUS1,
SUS3, SUS6, SUT2, SUT4, SUVH1, SUVH5, SUVH9, SUVR2, SUVR5, SVL1, SVL4, SWEET1, SWEET12, SWEET3, SWEET4, SWEET7, SWEET8, SWEET9, SWEETIE, SYD, SYP112, SYP124, SYP21, SYP23, SYP42,
SYP72, SYTA, SYTB, SYTD, TAA1, TADA, TAF2, TAG1, TAP38, TAPX, TAS1A, TAS1B, TAS1C, TAS3b, TASIR-ARF, TBL1, TBL11, TBL14, TBL26, TBL28, TBL32, TBL35, TBL36, TBL42, TBL43,
TCH4, TCP1, TCP20, TCP24, TCP3, TCP4, TCP8, TCP9, TCX2, TED4, TES, TET12, TET5, TFIIB, TFL1, TFL2, TGA6, TGA9, TGG1, TH8, TH9, THE1, THX, THY-1, Tic20-IV,
Tic22-III, Tic32-IVa, TIFY8, TIM17-2, TIM44-2, TIM8, TIR1, TK1a, TK1b, TKI1, TKPR2, TLP-3, TLP1, TLP11, TLP3, TLP9, TMK1, TMKL1, TMT1, TMT2, TOC120, TOC132, TOC34, TOM20-3, TOM22-V,
TOP1ALPHA, TOPP5, TOPP6, TOR, TPK1, TPPD, TPPE, TPPH, TPR12, TPR16, TPR2, TPS10, TPS5, TPS7, TRFL10, TRFL3, TRFL6, TRM12, TRM13, TRM14, TRM15, TRM21, TRM24, TRM26, TRM30,
TRM31, TRM7, TRN1, TRN2, TRP1, TSA1, TSL, TSM1, TT12, TT16, TT5, TT7, TTL1, TUA1, TUB5, TUBG1, Tudor2, TXR1, TY1, U3B, U60.1F, UBA1, UBC14, UBC22, UBC25,
UBC29, UBC30, UBC31, UBC35, UBC36, UBC6, UBL5, UBP1, UBP11, UBP13, UBP16, UBP18, UBP1A, UBP20, UBP21, UBP22, UBP23, UBP5, UBQ1, UBQ10, UBQ3, UCC2, UCL1, UCP5, UGD3,
UGE1, UGE3, UGP1, UGT71B1, UGT71B5, UGT71C3, UGT72B3, UGT72E2, UGT73B2, UGT74F1, UGT75B1, UGT76E1, UGT78D3, UGT85A1, UGT85A5, UMAMIT1, UMAMIT12, UMAMIT20, UMAMIT21, UMAMIT23, UMAMIT29, UMAMIT31, UMAMIT40, UMAMIT41, UMAMIT45,
UMAMIT8, UNE1, UNE12, UNE9, UPL4, UPL5, UPS1, URH1, URO, UTR2, UVR3, UXS3, UXS6, VAL3, VAM3, VAMP713, VAMP721, VAMP725, VAR1, VAT1, VCL1, VDAC1, VDAC2, VDD, VEL1,
VFB2, VGDH1, VGDH2, VHA-A2, VHA-A3, VIIIA, VIP4, VLN1, VLN2, VLN3, VLN4, VPS15, VPS22, VPS26B, VPS28-1, VPS34, VPS41, VPS46.1, VPS46.2, VPS60.1, VTE5, WIH1, WIN2, WIP1, WIP3,
WNK1, WNK5, WOX12, WOX13, WOX14, WOX2, WOX4, WOX7, WOX8, WPP1, WPP3, WRKY15, WRKY17, WRKY18, WRKY2, WRKY20, WRKY21, WRKY25, WRKY27, WRKY28, WRKY29, WRKY30, WRKY32, WRKY39, WRKY4,
WRKY41, WRKY47, WRKY51, WRKY59, WRKY60, WRKY62, WRKY65, WRKY66, WRKY74, WRKY8, WSIP2, WVD2, XBAT32, XBCP3, XCP1, XERICO, XGD1, XI-I, XIF, XIG, XIP1, XLG2, XND1, XPB1, XPB2,
XRCC4, XRI1, XTH10, XTH11, XTH14, XTH28, XTH32, XTH4, XTH8, XTH9, XYL4, XYLT, XYP2, YAB2, YKT61, YSL3, YSL8, YUC9, ZAC, ZAT11, ZCF61, ZFN1, ZFP7, ZFP8, ZIF1,
ZIFL1, ZIFL2, ZIGA4, ZIP1, ZIP6, ZML1, ZML2, ZPR1, ZPR2

Regulon: OBP3 binding targets
Family: C2C2dof
Product: OBF-binding protein 3
GEO sample: GSM1925195
